Organism: Sus scrofa
Source: Gene Ontology annotations
Aspect: biological process
Evidence codes: IEA electronic annotation

Genes annotated directly: involved in, IEA (4):
- DCT (dopachrome tautomerase)
- ATP6AP2 (ATPase H+ transporting accessory protein 2)
- TYRP1 (tyrosinase related protein 1)
- RAB38 (RAB38, member RAS oncogene family)

GO term: eye pigmentation
Establishment of a pattern of pigment in the eye of an organism.
Identifier: GO:0048069
Parent terms: is a developmental pigmentation
